Organism: Mus musculus
Source: miEAA, GO Annotations indirect mature

microRNAs (27):
- mmu-miR-1194
- mmu-miR-1195
- mmu-miR-133a-5p
- mmu-miR-136-5p
- mmu-miR-148a-3p
- mmu-miR-148b-3p
- mmu-miR-152-3p
- mmu-miR-17-5p
- mmu-miR-181a-5p
- mmu-miR-1928
- mmu-miR-19b-3p
- mmu-miR-201-5p
- mmu-miR-221-3p
- mmu-miR-222-3p
- mmu-miR-223-3p
- mmu-miR-297a-5p
- mmu-miR-298-5p
- mmu-miR-301b-3p
- mmu-miR-3065-5p
- mmu-miR-3089-5p
- mmu-miR-30e-5p
- mmu-miR-340-5p
- mmu-miR-376c-3p
- mmu-miR-541-5p
- mmu-miR-665-3p
- mmu-miR-709
- mmu-miR-804

microRNA set: positive regulation of Notch signaling pathway involved in heart induction (GO:0035481)
